# body fluid secretion

Organism: Rattus norvegicus
Source: Gene Ontology annotations
Aspect: biological process
Evidence codes: IEP expression pattern; IMP mutant phenotype; ISO sequence orthology

The controlled release of a fluid by a cell or tissue in an animal.

Genes annotated directly (6):
- Anxa2 (annexin A2): involved in, IMP PMID:18332131
- Clcnka (chloride voltage-gated channel Ka): involved in, IEP PMID:7680033
- Edn1 (endothelin 1): acts upstream of or within, ISO
- Guca2b (guanylate cyclase activator 2B): acts upstream of or within, ISO
- Rab14 (RAB14, member RAS oncogene family): involved in, IMP PMID:18332131
- Tsc22d3 (TSC22 domain family, member 3): involved in, IEP PMID:12707381

Further genes annotated to more specific terms (96):
Slc29a1, Slc22a4, Afap1, Oxtr, Slc6a3, Nkx2-3, Fosl2, Aqp1, Gc, Prl, Erbb4, Atp7a, Vegfa, Bcat2, Mir222, Muc2, Slc4a9, Csn1s1, Slc4a5, Foxb1, Kcnn4, Rplp0, Gpat4, Muc4, Cel,
Csn3, Ncor2, Socs2, Scnn1b, Ccnd1, Abcb1a, Oxt, Cyp27b1, Gja1, Dhodh, Hif1a, Atp2b2, Umps, Ghrhr, Abcb1b, mt-Co2, Vdr, Cad, Met, Neurl1, Med1, Creb1, Nme1, Ano1, Aqp4,
Ppara, Pmch, Stat5b, Ncor1, Kcnma1, Celsr2, Mtx1, Fgf10, Cav1, Mir27a, Kalrn, Serpinc1, Cmtm6, Htr4, Ncoa1, Cdo1, Slc29a2, Copa, Alas2, Atp7b, Zbtb7b, Traf3ip2, Tp73, Hk2, Got2,
Src, Cp, Uprt, Prickle1, Csn2, Aprt, Trpc1, Eif2ak3, Ppat, Xdh, Prlr, Usf2, Vamp8, Slc30a4, Aqp5, Agr2, Enpp1, Chuk, Stat5a, Chrm1, Chrm3

Identifier: GO:0007589
Parent terms: is a secretion; is a regulation of body fluid levels
Child terms with annotated genes: lactation (69); pancreatic juice secretion (4); cerebrospinal fluid secretion (5); saliva secretion (8); milk ejection reflex (2); tear secretion (3); mucus secretion (9)
